# regulation of DNA repair (GO:0006282)

Organism: Caenorhabditis elegans
Source: WormEnrichr library GO Biological Process AutoRIF Predicted zscore
Set type: genes predicted for the term from their co-expression with genes already linked to it

Genes (200):
C50B6.3, brf-1, Y43E12A.3, hira-1, set-14, puf-11, dgtr-1, lex-1, hpr-17, ztf-20, fsn-1, K09E3.7, rad-54.L, nfx-1, wago-1, H04D03.2, M01F1.8, rtel-1, scc-1, C50F2.2, pole-1, rsa-2, dog-1, dscc-1, fbxa-206,
hsr-9, inx-14, bath-30, tbc-2, htp-3, atx-3, D1044.6, C28A5.1, sin-3, citk-2, ima-1, lotr-1, aap-1, tim-1, tcab-1, chl-1, aka-1, rev-3, snpc-4, pid-5, apc-1, glh-3, set-24, hpo-40, C27F2.7,
mes-4, heri-1, hcp-4, glp-1, athp-1, drsh-1, tbcd-1, cdc-25.1, sep-1, ifet-1, W06B4.1, ntl-2.2, xnd-1, picc-1, smgl-2, F26G1.1, swah-1, snpc-1.2, klc-1, Y50D4A.1, H31G24.3, isw-1, pig-1, npp-10, C08F8.3,
asps-1, W05F2.6, tdpt-1, har-2, usp-48, eri-1, nefr-1, zim-3, polq-1, sumv-1, rmh-1, such-1, T26A5.2, memi-1, zif-1, C50E3.5, C27D9.1, zwl-1, orc-4, msh-6, T13F2.6, Y119C1A.1, cep-1, C06A5.8, R06C7.2,
puf-6, gsox-1, ints-2, duo-1, ect-2, ani-2, mex-5, npp-14, rnp-8, W03C9.2, fcd-2, daf-18, F55A11.4, inx-22, mut-7, hrde-1, rga-3, K12D12.5, smc-4, him-1, R119.1, mip-2, mbtr-1, syp-5, memi-2,
dsb-2, gon-14, gei-14, pold-1, hop-1, R07B7.2, smc-5, C49F5.6, fem-3, rrf-3, rpap-2, ztf-8, oops-1, wdr-5.3, puf-8, gla-3, memi-3, F46B6.5, ima-2, lin-54, icp-1, ani-1, deps-1, gld-3, cyk-4,
athp-2, K11H3.4, pgap-1, usip-1, klp-19, F45F2.10, rcor-1, dna-2, C16C8.12, puf-5, nmy-2, zyg-9, gon-4, mre-11, hrpk-2, smc-6, rod-1, ztf-1, xpf-1, spn-4, sun-1, ZK973.1, mcm-10, cec-10, F56C9.6,
dom-3, ari-1.4, orc-1, sqv-5, C30G12.6, wee-1.3, clk-2, T24D1.2, exo-1, egg-3, zipt-7.1, plk-1, T07C4.3, nemp-1, duo-3, ythc-2, C13G5.2, hcp-1, nos-1, ZK809.5, cpb-3, F23D12.2, mip-1, zyg-11, him-17
